GO term: platelet activating factor biosynthetic process
Species: Canis lupus familiaris
Database: Gene Ontology annotations
Description: The chemical reactions and pathways resulting in the formation of platelet activating factor, 1-O-alkyl-2-acetyl-sn-glycerol 3-phosphocholine, where alkyl = hexadecyl or octadecyl. Platelet activating factor is an inflammatory mediator released from a variety of cells in response to various stimuli.
Identifier: GO:0006663
Synonyms: PAF biosynthesis; PAF biosynthetic process; platelet activating factor anabolism; platelet activating factor biosynthesis; platelet activating factor formation; platelet activating factor synthesis
Parent terms: is a ether lipid biosynthetic process; is a platelet activating factor metabolic process; is a glycerophospholipid biosynthetic process
Aspect: biological process
Evidence codes: IEA electronic annotation

Genes annotated directly (2):
- CHPT1 (choline phosphotransferase 1): involved in, IEA
- LPCAT2 (lysophosphatidylcholine acyltransferase 2): involved in, IEA
